Organism: Homo sapiens
Source: miEAA, miRTarBase mature

microRNAs (50):
hsa-miR-181a-3p, hsa-miR-1324, hsa-miR-138-2-3p, hsa-miR-4694-5p, hsa-miR-5685, hsa-miR-4776-3p, hsa-miR-4659b-5p, hsa-miR-150-3p, hsa-miR-4698, hsa-miR-3925-3p, hsa-miR-7978, hsa-miR-6845-3p, hsa-miR-132-3p, hsa-miR-622, hsa-miR-555, hsa-miR-6833-3p, hsa-miR-5590-5p, hsa-miR-210-3p, hsa-miR-1-3p, hsa-miR-624-3p, hsa-miR-4761-5p, hsa-miR-4768-5p, hsa-miR-513b-3p, hsa-miR-4709-5p, hsa-miR-6501-5p,
hsa-miR-4282, hsa-miR-6809-3p, hsa-miR-6873-3p, hsa-miR-4506, hsa-miR-296-3p, hsa-miR-5680, hsa-miR-4690-3p, hsa-miR-421, hsa-miR-25-3p, hsa-miR-4272, hsa-miR-7110-3p, hsa-miR-6856-3p, hsa-miR-7159-5p, hsa-miR-5186, hsa-miR-6817-3p, hsa-miR-3161, hsa-miR-505-3p, hsa-miR-4482-3p, hsa-miR-766-3p, hsa-miR-4423-5p, hsa-miR-16-5p, hsa-miR-744-3p, hsa-miR-7159-3p, hsa-miR-4659a-5p, hsa-miR-212-3p

microRNA set: VMP1
